Disease: carotid artery disease
Species: Rattus norvegicus
Database: Alliance of Genome Resources disease annotations
Description: Pathological conditions involving the CAROTID ARTERIES, including the common, internal, and external carotid arteries. ATHEROSCLEROSIS and TRAUMA are relatively frequent causes of carotid artery pathology.
Identifier: DOID:3407
Synonyms: Carotid Arterial Disease; Carotid Arterial Diseases; carotid artery diseases; Carotid Artery Disorder; Carotid Artery Disorders; Carotid Atherosclerotic Disease
Parent terms: is a artery disease; is a cerebrovascular disease
Child terms with annotated genes: carotid stenosis (18); Moyamoya disease (17); carotid artery thrombosis (2)
Evidence codes: IDA direct assay; IEA electronic annotation; IEP expression pattern; IMP mutant phenotype

Associated genes (117):
- Itgb3 (integrin subunit beta 3): marker, IEP PMID:17868879; IEP PMID:9622270
- Ucp2 (uncoupling protein 2): implicated via orthology, IEA based on UCP2 (Hsa)
- Pdgfd (platelet derived growth factor D): marker, IEP PMID:18258854
- Sod2 (superoxide dismutase 2): implicated via orthology, IEA based on SOD2 (Hsa)
- Foxo3 (forkhead box O3): marker, IEP PMID:15662024
- Parp1 (poly (ADP-ribose) polymerase 1): marker, IEP PMID:15044192
- Mmp1 (matrix metallopeptidase 1): implicated via orthology, IEA based on MMP1 (Hsa)
- Robo1 (roundabout guidance receptor 1): marker, IEP PMID:26841069
- Csf1r (colony stimulating factor 1 receptor): marker, IEP PMID:27135205
- Icam1 (intercellular adhesion molecule 1): marker, IEP PMID:20368503
- Hey1 (hes-related family bHLH transcription factor with YRPW motif 1): marker, IEP PMID:11971902
- Selplg (selectin P ligand): implicated via orthology, IEA based on SELPLG (Hsa)
- Il1rn (interleukin 1 receptor antagonist): implicated via orthology, IEA based on IL1RN (Hsa)
- Il18 (interleukin 18): implicated, IMP PMID:16864728 | marker, IEP PMID:19955748
- Notch2 (notch receptor 2): marker, IEP PMID:11971902
- Prl7a4 (prolactin family 7, subfamily A, member 4): implicated via orthology, IEA based on PRL (Hsa)
- Tfpi2 (tissue factor pathway inhibitor 2): marker, IEP PMID:20537494
- Notch1 (notch receptor 1): marker, IEP PMID:11971902
- Prl8a7 (prolactin family 8, subfamily A, member 7): implicated via orthology, IEA based on PRL (Hsa)
- Igf1r (insulin-like growth factor 1 receptor): marker, IEP PMID:17606126
- Serpine1 (serpin family E member 1): marker, IEP PMID:25617690
- Ptgds (prostaglandin D2 synthase): implicated via orthology, IEA based on PTGDS (Hsa)
- Notch3 (notch receptor 3): marker, IEP PMID:11971902
- Prl3d4 (prolactin family 3, subfamily D, member 4): implicated via orthology, IEA based on PRL (Hsa)
- Map3k5 (mitogen-activated protein kinase kinase kinase 5): marker, IEP PMID:14638553
- Ctss (cathepsin S): marker via orthology, IEA based on CTSS (Hsa)
- Uts2 (urotensin 2): marker via orthology, IEA based on UTS2 (Hsa)
- Cd63 (Cd63 molecule): marker via orthology, IEA based on CD63 (Hsa)
- Klf4 (KLF transcription factor 4): implicated, IMP PMID:29127880
- Pparg (peroxisome proliferator-activated receptor gamma): implicated via orthology, IEA based on PPARG (Hsa)
- Slit2 (slit guidance ligand 2): marker, IEP PMID:26841069
- Prl2c1 (prolactin family 2, subfamily C, member 1): implicated via orthology, IEA based on PRL (Hsa)
- Il10 (interleukin 10): marker via orthology, IEA based on IL10 (Hsa)
- Pgf (placental growth factor): marker via orthology, IEA based on PGF (Hsa)
- Ccl12 (C-C motif chemokine ligand 12): implicated via orthology, IEA based on CCL2 (Hsa)
- Hp (haptoglobin): marker, IEP PMID:19012726
- Cd14 (CD14 molecule): implicated via orthology, IEA based on CD14 (Hsa)
- Xdh (xanthine dehydrogenase): implicated via orthology, IEA based on XDH (Hsa)
- Igf1 (insulin-like growth factor 1): marker via orthology, IEA based on IGF1 (Hsa)
- Hey2 (hes-related family bHLH transcription factor with YRPW motif 2): marker, IEP PMID:11971902
- Agt (angiotensinogen): implicated via orthology, IEA based on AGT (Hsa)
- Hspd1 (heat shock protein family D (Hsp60) member 1): marker via orthology, IEA based on HSPD1 (Hsa)
- Ager (advanced glycosylation end product-specific receptor): marker via orthology, IEA based on AGER (Hsa) | implicated, IMP PMID:21680901 | marker, IEP PMID:21813211
- Ccl2 (C-C motif chemokine ligand 2): implicated, IDA PMID:15353495 | implicated via orthology, IEA based on CCL2 (Hsa)
- Plat (plasminogen activator, tissue type): marker, IEP PMID:8343497
- Prl7c1 (prolactin family 7, subfamily c, member 1): implicated via orthology, IEA based on PRL (Hsa)
- Gp6 (glycoprotein 6): implicated via orthology, IEA based on GP6 (Hsa)
- Vcam1 (vascular cell adhesion molecule 1): marker via orthology, IEA based on VCAM1 (Hsa)
- Prl7a3 (prolactin family 7, subfamily A, member 3): implicated via orthology, IEA based on PRL (Hsa)
- Csf3 (colony stimulating factor 3): marker, IEP PMID:15385271
- Sp1 (Sp1 transcription factor): marker, IEP PMID:18258854
- Ccna2 (cyclin A2): marker, IEP PMID:18667424
- Gstp1 (glutathione S-transferase pi 1): implicated via orthology, IEA based on GSTP1 (Hsa)
- Gnb3 (G protein subunit beta 3): implicated via orthology, IEA based on GNB3 (Hsa)
- Prl8a5 (prolactin family 8, subfamily A, member 5): implicated via orthology, IEA based on PRL (Hsa)
- Lta (lymphotoxin alpha): implicated via orthology, IEA based on LTA (Hsa)
- Vwf (von Willebrand factor): marker via orthology, IEA based on VWF (Hsa)
- Hfe (homeostatic iron regulator): implicated via orthology, IEA based on HFE (Hsa)
- Fgb (fibrinogen beta chain): implicated via orthology, IEA based on FGB (Hsa)
- Postn (periostin): marker, IEP PMID:15514205
- Srebf2 (sterol regulatory element binding transcription factor 2): implicated via orthology, IEA based on SREBF2 (Hsa)
- Myc (MYC proto-oncogene, bHLH transcription factor): implicated, IDA PMID:23178522; IMP PMID:8113414 | marker, IEP PMID:22546228
- Mmp1b (matrix metallopeptidase 1b (interstitial collagenase)): implicated via orthology, IEA based on MMP1 (Hsa)
- Agtr1a (angiotensin II receptor, type 1a): marker, IEP PMID:9918604 | implicated via orthology, IEA based on AGTR1 (Hsa)
- Mmp8 (matrix metallopeptidase 8): implicated via orthology, IEA based on MMP8 (Hsa)
- Pappa (pappalysin 1): marker via orthology, IEA based on PAPPA (Hsa)
- Alox12 (arachidonate 12-lipoxygenase, 12S type): marker, IEP PMID:16118253
- Ptpn1 (protein tyrosine phosphatase, non-receptor type 1): implicated, IMP PMID:16373608 | marker, IEP PMID:10807732; IEP PMID:15271661
- Tnfrsf11b (TNF receptor superfamily member 11B): marker via orthology, IEA based on TNFRSF11B (Hsa)
- Mmp9 (matrix metallopeptidase 9): marker, IEP PMID:9327785 | implicated via orthology, IEA based on MMP9 (Hsa)
- Ltb4r (leukotriene B4 receptor): implicated, IDA PMID:16293697
- Ptpn11 (protein tyrosine phosphatase, non-receptor type 11): marker, IEP PMID:12117720
- Acvr1 (activin A receptor type 1): marker, IEP PMID:9622270
- Ppargc1a (PPARG coactivator 1 alpha): implicated, IDA PMID:22892143
- Ccn2 (cellular communication network factor 2): marker, IEP PMID:19570811
- Itgav (integrin subunit alpha V): marker, IEP PMID:9622270
- Scgb1a1 (secretoglobin family 1A member 1): implicated, IDA PMID:11107082
- Mmp3 (matrix metallopeptidase 3): marker, IEP PMID:9327785
- Pcsk5 (proprotein convertase subtilisin/kexin type 5): marker, IEP PMID:12649739
- Hdac4 (histone deacetylase 4): marker, IEP PMID:19389706
- Pla2g7 (phospholipase A2 group VII): marker via orthology, IEA based on PLA2G7 (Hsa)
- Carmn (cardiac mesoderm enhancer-associated non-coding RNA): marker, IEP PMID:34694145
- Gc (vitamin D binding protein): marker, IEP PMID:21416056
- Hspg2 (heparan sulfate proteoglycan 2): marker via orthology, IEA based on HSPG2 (Hsa)
- Tlr4 (toll-like receptor 4): implicated via orthology, IEA based on TLR4 (Hsa)
- Mir145 (microRNA 145): marker, IEP PMID:19542014
- Rangap1 (RAN GTPase activating protein 1): marker, IEP PMID:24988324
- Smad3 (SMAD family member 3): marker, IEP PMID:30066831
- Cd40lg (CD40 ligand): marker via orthology, IEA based on CD40LG (Hsa)
- Nampt (nicotinamide phosphoribosyltransferase): marker via orthology, IEA based on NAMPT (Hsa)
- Prl2a1 (prolactin family 2, subfamily A, member 1): implicated via orthology, IEA based on PRL (Hsa)
- Nos3 (nitric oxide synthase 3): marker, IEP PMID:29207649
- Tgfbr1 (transforming growth factor, beta receptor 1): marker, IEP PMID:9622270
- Cflar (CASP8 and FADD-like apoptosis regulator): marker, IEP PMID:10623660
- Mmp2 (matrix metallopeptidase 2): marker, IEP PMID:9327785 | implicated via orthology, IEA based on MMP2 (Hsa)
- Tgfb1 (transforming growth factor, beta 1): marker, IEP PMID:30066831; IEP PMID:9622270 | marker via orthology, IEA based on TGFB1 (Hsa)
- Prl2b1 (prolactin family 2, subfamily B, member 1): implicated via orthology, IEA based on PRL (Hsa)
- Heyl (hes-related family bHLH transcription factor with YRPW motif-like): marker, IEP PMID:11971902
- Ptgis (prostaglandin I2 synthase): implicated via orthology, IEA based on PTGIS (Hsa) | implicated, IMP PMID:10073980; IMP PMID:10536678; IMP PMID:17303142
- Tgfbr2 (transforming growth factor, beta receptor 2): marker, IEP PMID:9622270
- Tagln (transgelin): marker, IEP PMID:34694145
- Agtr1b (angiotensin II receptor, type 1b): implicated via orthology, IEA based on AGTR1 (Hsa)
- Lum (lumican): implicated via orthology, IEA based on LUM (Hsa)
- Prl7a1l-ps1 (prolactin family 7, subfamily a, member 1 like, pseudogene): implicated via orthology, IEA based on PRL (Hsa)
- Cbl (Cbl proto-oncogene): marker, IEP PMID:18663086
- Dusp1 (dual specificity phosphatase 1): marker, IEP PMID:9546380
- Hgf (hepatocyte growth factor): marker via orthology, IEA based on HGF (Hsa)
- B2m (beta-2 microglobulin): marker via orthology, IEA based on B2M (Hsa)
- Tgfb3 (transforming growth factor, beta 3): marker, IEP PMID:9622270
- H19 (H19 imprinted maternally expressed transcript): marker, IEP PMID:34487706
- Mir223 (microRNA 223): marker, IEP PMID:26065992
- Serpinf1 (serpin family F member 1): implicated via orthology, IEA based on SERPINF1 (Hsa)
- Hspd1l1 (heat shock protein family D (Hsp60) member 1 like 1): marker via orthology, IEA based on HSPD1 (Hsa)
- Jag1 (jagged canonical Notch ligand 1): marker, IEP PMID:21330605
- Prl3b1 (prolactin family 3, subfamily B, member 1): implicated via orthology, IEA based on PRL (Hsa)
- Prl (prolactin): implicated via orthology, IEA based on PRL (Hsa)
- Myh9 (myosin, heavy chain 9): marker, IEP PMID:11003588

Further genes annotated to more specific terms (28):
Acta1, Acta2, Actb, Actbl2, Actc1, Actg1, Actg1-ps4, Actg1l1, Actg2, Ano1, Cnp, F2, F3, Fabp2, Gucy1a1, Il4, Mfn2, Mir126b, Mt2, Mthfr, Nr1h3, Phactr1, Procr, Rnf213, RT1-CE16,
Thbd, Timp2, Tlr2
